MAP3K12 (Homo sapiens): relations recorded in curated interaction databases

MAP3K12 interacts with EGFR (IntAct/BioGRID) [PMID 20029029, 31980649]; ELAVL1 (BioGRID) [PMID 19322201]; FKBP4 (BioGRID) [PMID 35101451]; FKBP8 (BioGRID) [PMID 35101451]; FKBPL (BioGRID) [PMID 35101451]; FRA10AC1 (IntAct/BioGRID/HPRD) [PMID 16169070]; FTL (IntAct/BioGRID/HPRD) [PMID 16169070]; HNRNPL (BioGRID) [PMID 28611215]; HSP90AA1 (BioGRID) [PMID 22939624]; HSP90AB1 (IntAct) [PMID 22939624]; MAP2K4 (BioGRID/HPRD) [PMID 10187804, 35101451]; MAP2K7 (BioGRID/HPRD) [PMID 10187804]; MAP3K11 (HPRD) [PMID 10187804]; MAPK6 (IntAct/BioGRID) [PMID 21900206]; MAPK8IP1 (BioGRID/HPRD) [PMID 10490659]; MAPK8IP2 (BioGRID/HPRD) [PMID 10490659]; MBIP (BioGRID/HPRD) [PMID 10801814]; MTDH (BioGRID) [PMID 22199357]; RGS1 (IntAct/BioGRID/HPRD) [PMID 16169070]; RPL18A (IntAct/HPRD) [PMID 16169070]; SH3RF1 (HPRD) [PMID 14504284]; TGM2 (HPRD) [PMID 10922377]; TSC22D1 (IntAct/BioGRID/HPRD) [PMID 16169070]; YWHAQ (BioGRID) [PMID 36736316].